GO term: adult locomotory behavior
Species: Canis lupus familiaris
Database: Gene Ontology annotations
Description: Locomotory behavior in a fully developed and mature organism.
Identifier: GO:0008344
Synonyms: adult locomotory behaviour
Parent terms: is a locomotory behavior; is a adult behavior
Child terms with annotated genes: adult walking behavior (2)
Aspect: biological process
Evidence codes: IBA biological aspect of ancestor; IEA electronic annotation

Genes annotated directly (1):
- DMRT3 (doublesex and mab-3 related transcription factor 3): involved in, IBA; IEA

Genes annotated directly: involved in, IEA (11):
- BTBD9 (BTB domain containing 9)
- DMRT1 (doublesex and mab-3 related transcription factor 1)
- DMRT2 (doublesex and mab-3 related transcription factor 2)
- DMRTA1 (DMRT like family A1)
- DMRTA2 (DMRT like family A2)
- DMRTB1 (DMRT like family B with proline rich C-terminal 1)
- DMRTC2 (DMRT like family C2)
- EN1 (engrailed homeobox 1)
- SEZ6 (seizure related 6 homolog)
- SEZ6L (seizure related 6 homolog like)
- SEZ6L2 (seizure related 6 homolog like 2)

Further genes annotated to more specific terms (2):
KCNMA1 ARRB2
